Organism: Mus musculus
Source: Alliance of Genome Resources disease annotations
Evidence codes: IEA electronic annotation

Associated genes (1):
- Ccdc40 (coiled-coil domain containing 40): implicated via orthology, IEA based on CCDC40 (Hsa)

Disease: primary ciliary dyskinesia 15
A primary ciliary dyskinesia that is characterized by autosomal recessive inheritance with inner dynein arm defect, axonemal disorganization, recurrent respiratory infections and has material basis in homozygous or compound heterozygous mutation in the CCDC40 gene on chromosome 17q25.
Identifier: DOID:0110623
Synonyms: CCDC40-related condition; CCDC40-RELATED DISORDERS; CILD15; primary ciliary dyskinesia 15, with or without situs inversus
Parent terms: is a primary ciliary dyskinesia
